Organism: Canis lupus familiaris
Source: Gene Ontology annotations
Aspect: biological process
Evidence codes: IEA electronic annotation

Genes annotated directly (1):
- PRICKLE1 (prickle planar cell polarity protein 1): involved in, IEA

Further genes annotated to more specific terms (2):
- FGF1 (fibroblast growth factor 1)
- SOX9 (SRY-box transcription factor 9)

GO term: axis elongation
The developmental growth that results in the elongation of a line that defines polarity or symmetry in an anatomical structure.
Identifier: GO:0003401
Parent terms: is a developmental growth involved in morphogenesis
Child terms with annotated genes: branch elongation of an epithelium (2)
